TG(22:1(13Z)/20:4(8Z,11Z,14Z,17Z)/22:5(4Z,7Z,10Z,13Z,16Z))
Homo sapiens, Harmonizome dataset HMDB Metabolites of Enzymes

Link: http://www.hmdb.ca/metabolites/HMDB51842
Set type: metabolite
Association: protein-metabolite associations by manual literature curation
Measurement: association by literature curation

Genes (34):
APOA1, APOA4, APOA5, APOB, APOC3, APOE, CD36, CEL, CES1, CETP, CPT1A, CPT1B, CPT2, DGAT1, DGAT2, LIPA, LIPC, LIPE, LIPF, LIPG, LPL, MGLL, MOGAT1, MOGAT2, MOGAT3,
MTTP, P4HB, PLB1, PNLIP, PNLIPRP1, PNLIPRP2, PNPLA3, PNPLA4, SLC27A1
